Gene list: SMAD4_CHEA
Species: Homo sapiens
Database: Enrichr library ENCODE and ChEA Consensus TFs from ChIP-X
Set type: target genes near binding peaks of a transcription factor in ChIP experiments

Genes (584):
NCKAP5, SLC35F3, SLC22A16, ENC1, MAP7, BLK, FAM163A, ARHGAP26, TOMM7, NTF3, TMEM92, MDC1, SOX17, KL, CD3E, CPEB4, FOXP2, HNRNPA2B1, PLAGL1, ECT2L, HS3ST2, TDRD7, TMEM163, CYTH1, FBXO34,
PPP6R3, CHD1L, NALF2, EDIL3, PIP5K1B, NRP1, NRIP1, LEKR1, TP63, SLC44A5, PARD3, SNX13, KRT13, NPFFR2, TOM1L2, B4GALNT3, ABCB5, NRP2, ABLIM1, XDH, DAPK1, FGF12, SNX9, DENND2B, CBX3,
NDFIP1, AMIGO2, TRPA1, TAFA2, PTPRT, CLDN1, NCOA1, TCP11L1, SLC25A13, SLC25A21, RPS6KA2, ALS2, FGFR2, CMIP, DOCK3, SETBP1, MEIS1, ANXA4, ARHGAP15, GADD45A, FGD6, CLPB, HYDIN, B3GNT5, NRXN3,
SEMA6D, DDR2, TSPYL1, TMEM87B, PLPP4, YPEL2, STK35, AKAP11, ELMO1, MRPL15, TMEM260, MAT2B, AOAH, KCNIP4, SLC35F5, ZMAT4, STARD13, CAMTA1, PPP2R5A, AXIN2, SRSF4, AGFG2, ULK2, CHN2, PDHX,
MCC, TMEM266, IVNS1ABP, PLEKHA6, DUSP6, ENTHD1, MDH1, CADPS, ROBO1, AP2B1, LDB2, LTBP2, AGTR2, S100A10, SACM1L, ALCAM, SFMBT2, GAP43, PKP1, UNC5C, TTF1, TMEM132B, CDCA7L, MGAT4C, ARHGEF11,
GRM4, FZD4, MYO6, ANKRD6, ZNF462, TWSG1, RXRG, SREBF1, MVB12B, CDC14A, ADD1, ZDHHC7, NPY4R, BCAR3, FOXD2, TENM2, DARS2, BPNT2, TSPAN8, ZC3H13, CACNA1C, ZNF148, CDH23, STOX2, CHD2,
SORCS3, FGD4, CTLA4, FHL2, NCK2, PIP4K2B, SACK1F, GPR161, AFAP1L2, FLNB, INPP4A, ITGA6, PDE4DIP, SERTAD2, VDAC1, MYOCD, TRAF3IP2, USP24, TBCA, EMX2, CWC27, PAPOLB, AMOT, ANKFY1, ECT2,
ETNK1, BAMBI, SMAD7, HELZ, CYP24A1, SYNE1, DNMBP, VRTN, EDN1, REPS2, EPC2, NRG1, MAP3K14, LMX1A, KCNC4, HECW2, HEATR6, FAM234B, FUT8, FGGY, PAX7, GNAO1, LRRC1, PDE4D, PACSIN2,
TRIM32, PPM1H, FRMD4A, MAGI1, EPB41L4B, PITPNC1, MAPKAPK3, PLXNA4, PDE10A, PTPN21, GID4, DNAJB2, SHROOM3, NDRG1, TTC39C, GALNT17, PTPRJ, CALM2, SHE, SH3RF1, BLOC1S6, MRPL14, ROR1, BATF3, SGMS1,
BBS9, VPS13C, CCDC150, LBR, RBFOX1, FRAS1, ANKRD55, MEGF10, EGFLAM, MBNL1, TINAGL1, BCAT1, WSCD2, UCK2, PTPRD, CYRIB, ACOXL, SLC7A1, PPFIA4, SH2D2A, EXO1, ARHGAP31, AKIP1, SMOX, GABRB3,
BCAS3, GRPR, BTG2, FBN1, ZSCAN22, FRY, ZNRF3, FAS, BHLHE40, NOG, ZHX2, DNAH12, ITGA9, MYO18B, TBC1D14, ARID5B, ENOX2, FAM167A, CNTNAP2, LRRC4C, COL23A1, PRELID2, CREB5, RYBP, VDAC2,
NFATC2, TNFSF8, CDH8, PICALM, LYPD1, BNC2, SDC3, SMYD2, CD59, TLN2, UACA, KIF5B, ETV6, DST, ZBTB8A, SIPA1L2, PRMT8, ADORA2B, MAGI3, MICAL3, LGI2, S100A2, SNRPE, MBD5, DAAM1,
LGR6, KLHL38, PKIB, LRTM1, RREB1, NRG3, ANXA5, SUGCT, TTLL5, NOS1, PRDM14, KCNB2, SRGAP3, PTPRM, RAB6A, ESRRG, FANK1, C1orf21, FERMT1, MATCAP2, CEP55, MICAL2, SFXN1, BCKDHB, ANKRD44,
FILIP1, NFASC, AKR1E2, HS6ST2, LYZL4, MSR1, SUCO, SLC22A3, ABRA, COP1, KCNH8, ARID1B, NUF2, ADCY2, FBXL17, HMGA2, TTC7B, GAB2, MBIP, DTNB, BCAS1, MAP3K7, WT1, RBPJ, CRACR2A,
PDYN, JAG1, ATP8A2, KCNMB1, CACNA1D, OR6S1, NEUROD4, ITPKB, CFAP126, UNC5D, SPAG17, NRCAM, ARB2A, SH3PXD2A, DHRS3, PACS1, BMP2, EPB41L4A, GRIN2B, RASSF10, SLC1A1, MYOF, WDR75, EIF5, RPS6KC1,
CELF1, TLE3, SLC8A1, SEMA5A, ZNF438, KIZ, CDH4, ACTN1, INSIG2, KLF6, BMPER, FBXW8, FAM78B, PAX2, BTBD3, KLF3, SLC5A3, HSPB8, PIPOX, MICALL1, SCHIP1, SATB2, CES5A, ATP5PF, JAKMIP1,
FOXO1, CLDN22, FMNL3, GABRA2, PLCXD2, NYAP2, KLF7, KCNK9, PXN, BRINP3, TCF7L1, NEBL, AGPS, MANBA, PKDCC, PLEKHA7, ARHGEF3, SYNPO, GATA6, TNS4, LRRC8D, MRPS6, OSCP1, PAK1, DGKI,
PMEPA1, FSTL4, HMGB4, ROR2, MYO1B, KCNF1, TNR, LRBA, LRIG3, ADAMTSL1, CAMK1D, CHI3L1, KSR1, MARK3, LPIN1, INPP5A, CD2, RGS2, BLCAP, SYNE3, ZNF608, PALLD, THBS1, PLXNA2, GPR87,
PCSK5, PRICKLE2, HTR1A, TES, ZBTB35, SLC20A1, CHD9, TNIK, CFAP52, RASGEF1B, CPQ, PTPN1, CLEC16A, KCNS3, SEMA5B, SHANK2, ST8SIA4, KIAA1671, TIPARP, AGTR1, COL5A2, DMBX1, ETFA, KCNMA1, SKIL,
F11R, TDRD3, TEAD1, GRIA1, OAZ2, RAPGEF1, SKAP1, ADAMTS16, BAGE, SHB, RASL11B, ST6GALNAC3, LRFN2, PTHLH, ITGA4, ID3, CELF4, CTNNBL1, SFR1, SASH1, HECTD4, SRRM4, FER1L6, LIFR, PPP1R16B,
ZNF385D, GNAL, FZD8, NMUR2, PLEKHM3, SERPIND1, ANGPT1, TTC39B, TAF1, ENOSF1, SYN3, ROS1, CLXN, DAB1, GALNT18, ME3, ALK, CEP162, THSD7B, KANK1, LMCD1, CTIF, FGF1, ACTR3, PTPRU,
CCN1, ETS2, DSCAML1, TENM4, INPP4B, CRB1, TJP2, NHS, ASIC2, AFAP1, RASAL2, ABCA12, NPBWR1, DOCK8, MAN2A1, TRAPPC9, KCNN3, XPO7, GSDME, CACNA1E, LIMCH1, B4GALT4, GARIN4, CDC42EP3, USP2,
PCSK2, TLR5, PEDS1-UBE2V1, ANKS1B, DLG2, BICC1, SOX5, PAX6, SEC22B, CUBN, IRX3, MDN1, TANC1, ATXN1, GRID2, ODF1, FMN2, PCDH19, SSBP3, CCND3, FOXI2, DLC1, RSPO4, ID1, TMOD3,
SMAD1, LINC01559, SLC38A2, GPR39, SLC22A23, ANKFN1, MYB, CD55, PATJ
